TMEM25 (Homo sapiens): relations recorded in MSigDB transcription factor motif sets

TMEM25 has its expression controlled by E2F1; GCM1; GTF3A; REPIN1; SMAD4; UBP1.